GO term: unfolded protein holdase activity
Species: Canis lupus familiaris
Database: Gene Ontology annotations
Description: A protein carrier activity that binds to a protein in an unfolded state and escorts it to an acceptor molecule or to a specific location. The unfolded protein carrier prevents aggregation of the target protein while its being delivers to its final destination.
Identifier: GO:0140309
Synonyms: holdase; holdase-carrier chaperone; unfolded protein carrier activity
Parent terms: is a protein carrier activity
Aspect: molecular function
Evidence codes: IEA electronic annotation

Genes annotated directly: enables, IEA (7):
AIP, PFDN2, PFDN5, TIMM10, TIMM9, TTC1, VBP1
